Gene list: SK-GT-2
Species: Homo sapiens
Database: Enrichr library DepMap CRISPR GeneDependency CellLines 2023
Set type: genes whose CRISPR knockout reduces the fitness of a cancer cell line
Resource: https://depmap.org/

Genes (408):
AAGAB, AARS2, ACACA, ACOX1, ACTR5, ADAT2, ADAT3, ADSS2, AGAP9, AHCYL1, ALG10B, ANAPC13, ANKRD49, AP1B1, AP1G1, AP3S1, APC, AQP7, ARF1, ARFGEF2, ARHGAP11A, ARHGEF7, ARPC2, ARTN, ASCC3,
ASH2L, ATIC, ATP23, ATP5ME, ATP5PF, ATP5PO, ATP7A, ATXN10, AURKAIP1, BARD1, BCS1L, BIRC6, BMF, BRAT1, C18ORF21, C1D, C1QTNF4, C22orf39, C9orf78, CA5A, CAB39, CACNA1H, CACNB3, CAD, CAMLG,
CAND1, CCDC87, CCNE1, CEP43, CHKA, CHTOP, CIAO2A, CIMAP3, CIRSR, CKS2, CLK2, CNEP1R1, CNN2, CNOT2, CNPY2, COA5, COASY, COPRS, COX10, COX4I1, COX5B, COX6B1, COX6C, COX8A, COXFA4,
CRACDL, CTDNEP1, CWC25, CYC1, CYFIP1, DCTN1, DDX1, DDX19A, DHODH, DHX30, DICER1, DLG5, DLST, DNAJA1, DNAJB11, DNAJB12, DND1, DNLZ, DPY30, DROSHA, E2F3, EARS2, EEF1E1, EFR3A, EIF5AL1,
EIF5B, EIPR1, EMC1, EMC4, ENO1, EPC1, ERAL1, ERBB2, ERCC6L, EXOC2, EXOC4, EXOC8, FAAP100, FAF2, FAM91A1, FANCM, FARS2, FASN, FBXO7, FCHO2, FLVCR1, FPGS, GADD45GIP1, GAGE12H, GART,
GFM1, GJA3, GLMN, GLRX5, GOLT1B, GON4L, GPR137, GZMA, HAPLN2, HEMK2, HEXIM1, HNRNPA1L2, HNRNPA2B1, HNRNPF, HOXA13, HOXB3, HSP90AA1, HTT, IBA57, ICE2, IFT140, ILK, IMPDH2, INTS10, INTS13,
INTS14, INTS15, IPPK, IREB2, IST1, ITPK1, JMJD6, JUNB, KATNB1, KCNJ9, KDM8, KIAA2013, KLF5, KMT2B, KMT5B, KPNA2, KPNA4, KRABD5, KRAS, KRTAP5-3, KRTDAP, LAGE3, LARS2, LCE1B, LENG8,
LIN54, LRRC37B, LSM12, LSM14A, MAEA, MAPK14, MAPKAP1, MARK2, MATCAP1, MCMBP, MCPH1, MEAF6, MED7, METTL1, MEX3B, MGA, MICOS10, MIEN1, MMACHC, MPHOSPH8, MPRIP, MPZL1, MRE11, MRPL12, MRPL13,
MRPL14, MRPL15, MRPL16, MRPL19, MRPL2, MRPL20, MRPL22, MRPL23, MRPL24, MRPL28, MRPL3, MRPL44, MRPL46, MRPL47, MRPL48, MRPL50, MRPL51, MRPL54, MRPL58, MRPL9, MRPS15, MRPS18C, MRPS2, MRPS25, MRPS26,
MRPS27, MRPS28, MRPS31, MRPS35, MRPS6, MRPS7, MRPS9, MT2A, MTHFD1, MTR, MYBL2, MZT2A, NAA35, NACA2, NAMPT, NARS2, NASP, NCOA4, NDE1, NDUFA6, NDUFA8, NDUFAF4, NMNAT1, NONO, NOS1AP,
NRDC, NSMCE2, NSUN4, OR10A4, OR10C1, OR13C4, OR1E2, OR4C46, OR4D9, OR7G1, ORC2, PALB2, PARS2, PDE12, PDXDC1, PEX10, PFAS, PGM3, PIK3CA, PIK3R4, PMM2, PNISR, PNKP, POLR1D, POLR1G,
POLR2M, PPA2, PPCDC, PPCS, PPP6C, PPP6R3, PRAMEF18, PRAMEF20, PRCC, PRDX2, PRKRIP1, PRORP, PSMF1, PTDSS1, PTP4A1, PTTG1, QRSL1, RAB10, RAB11A, RAB6A, RAB7A, RABIF, RAC3, RARS2, RASA4,
RB1CC1, RBBP7, RBM33, RBSN, RELA, REV3L, RFC1, RFK, RGP1, RILP, RMI2, RNF168, RSRC2, RTN3, RTRAF, RTTN, SAMD4B, SCYL1, SDHB, SETDB1, SHC1, SHE, SLC25A1, SLC25A26, SLC25A38,
SLC25A5, SLC29A2, SLC2A1, SLC39A10, SLC4A7, SLC5A3, SLC5A5, SMARCA4, SMYD5, SNRNP48, SNRPA, SORT1, SPATA31A7, SPICE1, SPINT2, SSX5, STAMBP, STARD7, STIP1, STX4, STXBP3, TADA2A, TAF13, TBL1XR1, TCAP,
TEAD1, TEAD3, TECR, TEDC1, TEDC2, TEFM, TEKT4, THOC6, TIPRL, TKT, TMEM127, TMEM242, TMEM41B, TNPO1, TOR2A, TPRKB, TRAPPC2L, TRMT10C, TRNAU1AP, TSEN34, TSLIG3B, TSPYL5, TTC7A, TUBD1, TUBE1,
TUFM, TWNK, UBE2H, UBE2V1, UBR5, UFC1, UGP2, UMPS, UQCC3, UQCC4, UQCR10, UQCRB, UQCRQ, UXS1, VCL, VEZT, VMA21, VPS16, VPS29, VPS39, VPS52, WAC, WARS2, WBP4, WDR26,
WDR4, WDR73, YEATS2, ZBTB12, ZFC3H1, ZNF730, ZNF91, ZZZ3
